# regulation of systemic arterial blood pressure by ischemic conditions

Organism: Rattus norvegicus
Source: Gene Ontology annotations
Aspect: biological process
Evidence codes: ISO sequence orthology

The process that modulates blood pressure by the detection of carbon dioxide levels in the brain stem. Increased levels activate the sympathetic vasoconstrictor mechanism increasing the force with which blood flows through the circulatory system.

Genes annotated directly (1):
- Tnni3 (troponin I3, cardiac type): acts upstream of or within, ISO

Further genes annotated to more specific terms (1):
Manf

Identifier: GO:0001980
Synonyms: ischemic regulation of systemic arterial blood pressure
Parent terms: is a nervous system process involved in regulation of systemic arterial blood pressure
Child terms with annotated genes: vasoconstriction of artery involved in ischemic response to lowering of systemic arterial blood pressure (1)
